GOBP_ENDOCRINE_PROCESS
Mus musculus, MSigDB 2026.2.Mm, GO biological process

endocrine process

Exact source: GO:0050886

Members (109):
- Ace (angiotensin I converting enzyme)
- Ace2 (angiotensin converting enzyme 2)
- Ace3 (angiotensin I converting enzyme 3)
- Acvr2a (activin receptor IIA)
- Adipoq (adiponectin, C1Q and collagen domain containing)
- Agt (angiotensinogen)
- Agtr1a (angiotensin II receptor, type 1a)
- Agtr1b (angiotensin II receptor, type 1b)
- Agtr2 (angiotensin II receptor, type 2)
- Anpep (alanyl aminopeptidase, membrane)
- Apln (apelin)
- Atp6ap2 (ATPase, H+ transporting, lysosomal accessory protein 2)
- Avpr1a (arginine vasopressin receptor 1A)
- Avpr1b (arginine vasopressin receptor 1B)
- Bmp6 (bone morphogenetic protein 6)
- C1qtnf1 (C1q and tumor necrosis factor related protein 1)
- Comt (catechol-O-methyltransferase)
- Corin (corin, serine peptidase)
- Cpa3 (carboxypeptidase A3, mast cell)
- Crh (corticotropin releasing hormone)
- Crhbp (corticotropin releasing hormone binding protein)
- Crhr1 (corticotropin releasing hormone receptor 1)
- Crhr2 (corticotropin releasing hormone receptor 2)
- Cry1 (cryptochrome circadian regulator 1)
- Cry2 (cryptochrome circadian regulator 2)
- Cyba (cytochrome b-245, alpha polypeptide)
- Cyp11b2 (cytochrome P450, family 11, subfamily b, polypeptide 2)
- Cyp19a1 (cytochrome P450, family 19, subfamily a, polypeptide 1)
- Cyp27b1 (cytochrome P450, family 27, subfamily b, polypeptide 1)
- Cyp2j5 (cytochrome P450, family 2, subfamily j, polypeptide 5)
- Dab2 (disabled 2, mitogen-responsive phosphoprotein)
- Drd3 (dopamine receptor D3)
- Drd5 (dopamine receptor D5)
- Ece1 (endothelin converting enzyme 1)
- Ecrg4 (ECRG4 augurin precursor)
- Edn1 (endothelin 1)
- Edn2 (endothelin 2)
- Edn3 (endothelin 3)
- Ednrb (endothelin receptor type B)
- Enpep (glutamyl aminopeptidase)
- F2r (coagulation factor II thrombin receptor)
- F2rl1 (F2R like trypsin receptor 1)
- Fgfr1 (fibroblast growth factor receptor 1)
- Fgfr4 (fibroblast growth factor receptor 4)
- Foxl2 (forkhead box L2)
- G6pdx (glucose-6-phosphate dehydrogenase X-linked)
- Gal (galanin and GMAP prepropeptide)
- Galr1 (galanin receptor 1)
- Gdf9 (growth differentiation factor 9)
- Ghrl (ghrelin)
- Gja1 (gap junction protein, alpha 1)
- Gja5 (gap junction protein, alpha 5)
- Gm28040
- Gnaq (guanine nucleotide binding protein, alpha q polypeptide)
- Gnas (GNAS complex locus)
- Hsd11b2 (hydroxysteroid 11-beta dehydrogenase 2)
- Inha (inhibin alpha)
- Inhba (inhibin beta-A)
- Inhbb (inhibin beta-B)
- Kcnk9 (potassium channel, subfamily K, member 9)
- Kcnn4 (potassium intermediate/small conductance calcium-activated channel, subfamily N, member 4)
- Kdm5b (lysine demethylase 5B)
- Kiss1r (KISS1 receptor)
- Klk1b26 (kallikrein 1-related petidase b26)
- Lep (leptin)
- Lif (leukemia inhibitory factor)
- Lvrn (laeverin)
- Mas1 (MAS1 proto-oncogene, G protein-coupled receptor)
- Mcpt4 (mast cell protease 4)
- Mfn2 (mitofusin 2)
- Mme (membrane metallo endopeptidase)
- Mrgprd (MAS-related GPR, member D)
- Ndst2 (N-deacetylase/N-sulfotransferase (heparan glucosaminyl) 2)
- Nkx2-1 (NK2 homeobox 1)
- Nkx3-1 (NK3 homeobox 1)
- Nos3 (nitric oxide synthase 3, endothelial cell)
- Nox1 (NADPH oxidase 1)
- Npvf (neuropeptide VF precursor)
- Nr3c2 (nuclear receptor subfamily 3, group C, member 2)
- Nrg1 (neuregulin 1)
- Oprk1 (opioid receptor, kappa 1)
- Oprm1 (opioid receptor, mu 1)
- Or51e2 (olfactory receptor family 51 subfamily E member 2)
- Pde1c (phosphodiesterase 1C)
- Pex5l (peroxisomal biogenesis factor 5-like)
- Piezo2 (piezo-type mechanosensitive ion channel component 2)
- Pomc (pro-opiomelanocortin-alpha)
- Prcp (prolylcarboxypeptidase (angiotensinase C))
- Prep (prolyl endopeptidase)
- Ptpn11 (protein tyrosine phosphatase, non-receptor type 11)
- Rab8b (RAB8B, member RAS oncogene family)
- Rasl10b (RAS-like, family 10, member B)
- Ren1 (renin 1 structural)
- Retn (resistin)
- Rhoa (ras homolog family member A)
- Rps6ka2 (ribosomal protein S6 kinase A2)
- Runx1 (runt related transcription factor 1)
- Serpinf2 (serine (or cysteine) peptidase inhibitor, clade F, member 2)
- Smad4 (SMAD family member 4)
- Spp1 (secreted phosphoprotein 1)
- Sucnr1 (succinate receptor 1)
- Tac1 (tachykinin 1)
- Tacr1 (tachykinin receptor 1)
- Tacr2 (tachykinin receptor 2)
- Tacr3 (tachykinin receptor 3)
- Tspo (translocator protein)
- Ucn (urocortin)
- Ucn2 (urocortin 2)
- Vdr (vitamin D (1,25-dihydroxyvitamin D3) receptor)
